viable (part 3 of 28)
Candida albicans SC5314, Candida Genome Database phenotype annotations

The ability to grow under standard growth conditions. For S. cerevisiae, this means that visible colonies are formed from single cells on complete glucose medium (YPD) plates at 30 deg C under normal atmospheric conditions.

Identifier: APO:0000113
Parent terms: is a essentiality
Child terms with annotated genes: viable (caspofungin) (8); viable (L-lysine) (1); viable (fluconazole) (1); viable (adenine) (1)
Aspect: observable

Genes whose perturbation gives this phenotype, continued:
- OAC1: null, haploid, large-scale survey, synthetic complete medium (SDC), 30 deg PMID:30377286; null, heterozygous diploid, large-scale survey PMID:17604452
- CAALFM_C300420WA: null, heterozygous diploid, large-scale survey PMID:17604452
- CAALFM_C106750WA: null, haploid, large-scale survey, synthetic complete medium (SDC), 30 deg PMID:30377286
- NIT2: null, haploid, large-scale survey, synthetic complete medium (SDC), 30 deg PMID:30377286
- UBC15: null, heterozygous diploid, large-scale survey PMID:17604452; null, haploid, large-scale survey, synthetic complete medium (SDC), 30 deg PMID:30377286
- CAALFM_C207030CA: null, haploid, large-scale survey, synthetic complete medium (SDC), 30 deg PMID:30377286
- RAX1: null, homozygous diploid, systematic mutation set PMID:20543849; null, heterozygous diploid, large-scale survey PMID:17604452; null, haploid, large-scale survey, synthetic complete medium (SDC), 30 deg PMID:30377286
- CAALFM_C604510CA: null, heterozygous diploid, large-scale survey PMID:17604452
- PGA59: null, homozygous diploid, classical genetics PMID:19383685; repressible, homozygous diploid, large-scale survey, under repressive conditions PMID:34764269
- MDL2: repressible, homozygous diploid, large-scale survey, under repressive conditions PMID:34764269; null, haploid, large-scale survey, synthetic complete medium (SDC), 30 deg PMID:30377286
- SAP155: null, haploid, large-scale survey, synthetic complete medium (SDC), 30 deg PMID:30377286; null, homozygous diploid, classical genetics PMID:31921090
- RPL25 (60S ribosomal protein uL23): null, heterozygous diploid, large-scale survey PMID:17604452
- CAALFM_C102100WA: null, heterozygous diploid, large-scale survey PMID:17604452; null, haploid, large-scale survey, synthetic complete medium (SDC), 30 deg PMID:30377286; null, homozygous diploid, systematic mutation set PMID:20543849
- CAALFM_C400100CA: null, haploid, large-scale survey, synthetic complete medium (SDC), 30 deg PMID:30377286
- CAALFM_C104840CA: null, haploid, large-scale survey, synthetic complete medium (SDC), 30 deg PMID:30377286
- CAALFM_C700780WA: null, heterozygous diploid, large-scale survey PMID:17604452
- CAALFM_C402170CA: null, heterozygous diploid, large-scale survey PMID:17604452; null, haploid, large-scale survey, synthetic complete medium (SDC), 30 deg PMID:30377286
- OP4: null, homozygous diploid, systematic mutation set PMID:20543849; null, haploid, large-scale survey, synthetic complete medium (SDC), 30 deg PMID:30377286
- GCN20: null, haploid, large-scale survey, synthetic complete medium (SDC), 30 deg PMID:30377286; null, heterozygous diploid, large-scale survey PMID:17604452
- CAALFM_C207720CA: null, haploid, large-scale survey, synthetic complete medium (SDC), 30 deg PMID:30377286
- RHB1: null, homozygous diploid, systematic mutation set PMID:20543849; null, haploid, large-scale survey, synthetic complete medium (SDC), 30 deg PMID:30377286; null, heterozygous diploid, large-scale survey PMID:17604452; 1 more
- SNL1: null, haploid, large-scale survey, synthetic complete medium (SDC), 30 deg PMID:30377286
- SGE1: repressible, homozygous diploid, large-scale survey, under repressive conditions PMID:34764269; null, heterozygous diploid, large-scale survey PMID:17604452; null, haploid, large-scale survey, synthetic complete medium (SDC), 30 deg PMID:30377286
- CAALFM_C209760WA: null, haploid, large-scale survey, synthetic complete medium (SDC), 30 deg PMID:30377286
- CAALFM_C109710CA: null, heterozygous diploid, large-scale survey PMID:17604452
- MIS11: null, heterozygous diploid, large-scale survey PMID:17604452
- HIS5: null, heterozygous diploid, large-scale survey PMID:17604452; null, haploid, large-scale survey, synthetic complete medium (SDC), 30 deg PMID:30377286
- MSS11 (Mss11p): null, haploid, large-scale survey, synthetic complete medium (SDC), 30 deg PMID:30377286
- SPT5: repressible, homozygous diploid, large-scale survey, under repressive conditions PMID:34764269; null, heterozygous diploid, large-scale survey PMID:17604452; null, heterozygous diploid, classical genetics, heterozygous transposon insertion PMID:12773383
- CAALFM_C403370CA: null, haploid, large-scale survey, synthetic complete medium (SDC), 30 deg PMID:30377286
- CRN1: null, haploid, large-scale survey, synthetic complete medium (SDC), 30 deg PMID:30377286
- SMX4: repressible, heterozygous diploid, large-scale survey PMID:38980041; null, heterozygous diploid, large-scale survey PMID:17604452
- CAALFM_C500550CA (uncharacterized protein): null, haploid, large-scale survey, synthetic complete medium (SDC), 30 deg PMID:30377286
- CAALFM_C406440CA: null, haploid, large-scale survey, synthetic complete medium (SDC), 30 deg PMID:30377286
- CAALFM_C101150CA: null, heterozygous diploid, large-scale survey PMID:17604452; null, haploid, large-scale survey, synthetic complete medium (SDC), 30 deg PMID:30377286
- CAALFM_C210320CA: null, haploid, large-scale survey, synthetic complete medium (SDC), 30 deg PMID:30377286
- SMI1B: null, haploid, large-scale survey, synthetic complete medium (SDC), 30 deg PMID:30377286
- CTA9: null, homozygous diploid, classical genetics PMID:19779551; repressible, homozygous diploid, large-scale survey, under repressive conditions PMID:34764269; null, haploid, large-scale survey, synthetic complete medium (SDC), 30 deg PMID:30377286; 1 more
- NUO3: null, homozygous diploid, classical genetics PMID:31239372; null, haploid, large-scale survey, synthetic complete medium (SDC), 30 deg PMID:30377286
- CAALFM_CR07460CA: null, haploid, large-scale survey, synthetic complete medium (SDC), 30 deg PMID:30377286
- MET32: null, homozygous diploid, systematic mutation set PMID:15964282; null, homozygous diploid, classical genetics, viable on both rich (YPD) medium and auxotrophic medium lack PMID:33724418; null, haploid, large-scale survey, synthetic complete medium (SDC), 30 deg PMID:30377286; 1 more
- CAALFM_C303260WA: null, heterozygous diploid, large-scale survey PMID:17604452
- CDR4: null, heterozygous diploid, large-scale survey PMID:17604452; null, haploid, large-scale survey, synthetic complete medium (SDC), 30 deg PMID:30377286; null, homozygous diploid, classical genetics PMID:9767132
- ILV3: null, heterozygous diploid, large-scale survey PMID:17604452
- TCO89 (Tco89p): null, homozygous diploid, classical genetics PMID:17298473; null, haploid, large-scale survey, synthetic complete medium (SDC), 30 deg PMID:30377286
- CAALFM_C306530WA: null, haploid, large-scale survey, synthetic complete medium (SDC), 30 deg PMID:30377286
- PEF1: null, heterozygous diploid, large-scale survey PMID:17604452; null, haploid, large-scale survey, synthetic complete medium (SDC), 30 deg PMID:30377286
- FGR42: null, heterozygous diploid, classical genetics, heterozygous transposon insertion PMID:12773383; null, haploid, large-scale survey, synthetic complete medium (SDC), 30 deg PMID:30377286
- CAALFM_C501300CA: null, heterozygous diploid, large-scale survey PMID:17604452; null, haploid, large-scale survey, synthetic complete medium (SDC), 30 deg PMID:30377286
- CRH11: null, homozygous diploid, classical genetics PMID:17074760; null, haploid, large-scale survey, synthetic complete medium (SDC), 30 deg PMID:30377286
- SOA1: null, haploid, large-scale survey, synthetic complete medium (SDC), 30 deg PMID:30377286
- CAALFM_C209930WA: null, haploid, large-scale survey, synthetic complete medium (SDC), 30 deg PMID:30377286; repressible, homozygous diploid, large-scale survey, under repressive conditions PMID:34764269
- YHB1: null, homozygous diploid, systematic mutation set PMID:14663094; null, homozygous diploid, systematic mutation set PMID:20543849; null, homozygous diploid, classical genetics PMID:15189992; 1 more
- HEM14: null, heterozygous diploid, large-scale survey PMID:17604452
- CAALFM_C504900CA: repressible, homozygous diploid, large-scale survey, under repressive conditions PMID:34764269; null, haploid, large-scale survey, synthetic complete medium (SDC), 30 deg PMID:30377286
- CAALFM_C504850WA: null, haploid, large-scale survey, synthetic complete medium (SDC), 30 deg PMID:30377286
- CAALFM_C504920CA: null, haploid, large-scale survey, synthetic complete medium (SDC), 30 deg PMID:30377286; null, heterozygous diploid, large-scale survey PMID:17604452
- CAALFM_C200550WA: null, haploid, large-scale survey, synthetic complete medium (SDC), 30 deg PMID:30377286; null, heterozygous diploid, large-scale survey PMID:17604452
- CAALFM_C208660CA (uncharacterized protein): null, haploid, large-scale survey, synthetic complete medium (SDC), 30 deg PMID:30377286
- MNN13: null, haploid, large-scale survey, synthetic complete medium (SDC), 30 deg PMID:30377286; null, homozygous diploid, systematic mutation set PMID:20543849; null, homozygous diploid, classical genetics PMID:23886038
- CAALFM_C307690CA: null, haploid, large-scale survey, synthetic complete medium (SDC), 30 deg PMID:30377286
- FRS1: null, heterozygous diploid, large-scale survey PMID:17604452
- SKY2: null, haploid, large-scale survey, synthetic complete medium (SDC), 30 deg PMID:30377286; null, heterozygous diploid, large-scale survey PMID:17604452; null, homozygous diploid, classical genetics PMID:35601106; 1 more
- CAALFM_C503480CA: null, haploid, large-scale survey, synthetic complete medium (SDC), 30 deg PMID:30377286; null, homozygous diploid, classical genetics PMID:22438810
- BUD7 (exomer complex subunit): null, heterozygous diploid, large-scale survey PMID:17604452; null, haploid, large-scale survey, synthetic complete medium (SDC), 30 deg PMID:30377286
- CAALFM_CR06920WA: null, haploid, large-scale survey, synthetic complete medium (SDC), 30 deg PMID:30377286
- CAALFM_C100100CA: null, haploid, large-scale survey, synthetic complete medium (SDC), 30 deg PMID:30377286; null, homozygous diploid, systematic mutation set PMID:14663094
- CAALFM_CR06320CA: null, haploid, large-scale survey, synthetic complete medium (SDC), 30 deg PMID:30377286
- CAALFM_C305800WA: null, heterozygous diploid, large-scale survey PMID:17604452
- CAALFM_CR09410WA (uncharacterized protein): null, heterozygous diploid, large-scale survey PMID:17604452; null, haploid, large-scale survey, synthetic complete medium (SDC), 30 deg PMID:30377286
- CAALFM_C108900WA (uncharacterized protein): null, haploid, large-scale survey, synthetic complete medium (SDC), 30 deg PMID:30377286
- CAALFM_C112880CA: null, heterozygous diploid, large-scale survey PMID:17604452; null, haploid, large-scale survey, synthetic complete medium (SDC), 30 deg PMID:30377286
- RPB7 (DNA-directed RNA polymerase II subunit): null, heterozygous diploid, large-scale survey PMID:17604452
- ATG16: null, haploid, large-scale survey, synthetic complete medium (SDC), 30 deg PMID:30377286
- ZFU2: repressible, homozygous diploid, large-scale survey, under repressive conditions PMID:34764269; null, homozygous diploid, classical genetics PMID:22073120; null, homozygous diploid, classical genetics, insertion mutant, independent BWP17 and SN152 deletion mutants also tested PMID:22359502; 2 more
- CAALFM_C209920WA: null, haploid, large-scale survey, synthetic complete medium (SDC), 30 deg PMID:30377286
- CAALFM_C301820WA: null, haploid, large-scale survey, synthetic complete medium (SDC), 30 deg PMID:30377286; null, heterozygous diploid, large-scale survey PMID:17604452
- CAALFM_CR00130CA: null, haploid, large-scale survey, synthetic complete medium (SDC), 30 deg PMID:30377286; null, heterozygous diploid, large-scale survey PMID:17604452
- CAALFM_C501980CA: null, haploid, large-scale survey, synthetic complete medium (SDC), 30 deg PMID:30377286
- MET15: null, heterozygous diploid, large-scale survey PMID:17604452; null, homozygous diploid, classical genetics PMID:16043373; null, heterozygous diploid, classical genetics PMID:16043373; 2 more
- SOF1 (rRNA-processing protein): null, heterozygous diploid, large-scale survey PMID:17604452
- CAALFM_CR00460CA: null, heterozygous diploid, large-scale survey PMID:17604452
- RDI1: null, homozygous diploid, systematic mutation set PMID:20543849; null, homozygous diploid, classical genetics PMID:17093060; null, haploid, large-scale survey, synthetic complete medium (SDC), 30 deg PMID:30377286; 3 more
- OSH4: repressible, homozygous diploid, large-scale survey, under repressive conditions PMID:34764269
- SSP96: null, haploid, large-scale survey, synthetic complete medium (SDC), 30 deg PMID:30377286
- CAALFM_C704080CA: null, haploid, large-scale survey, synthetic complete medium (SDC), 30 deg PMID:30377286
- CAALFM_C703560WA: null, homozygous diploid, classical genetics PMID:24610660; null, haploid, large-scale survey, synthetic complete medium (SDC), 30 deg PMID:30377286
- CAALFM_C604440CA: repressible, homozygous diploid, large-scale survey, under repressive conditions PMID:34764269; null, haploid, large-scale survey, synthetic complete medium (SDC), 30 deg PMID:30377286
- CAALFM_C300500CA: null, heterozygous diploid, large-scale survey PMID:17604452
- LSC2: null, homozygous diploid, systematic mutation set PMID:20543849; null, haploid, large-scale survey, synthetic complete medium (SDC), 30 deg PMID:30377286
- CAALFM_C406360CA (uncharacterized protein): null, haploid, large-scale survey, synthetic complete medium (SDC), 30 deg PMID:30377286
- AYR1: null, haploid, large-scale survey, synthetic complete medium (SDC), 30 deg PMID:30377286; null, heterozygous diploid, large-scale survey PMID:17604452
- GLN4: null, heterozygous diploid, large-scale survey PMID:17604452
- CAALFM_C305360CA: null, heterozygous diploid, large-scale survey PMID:17604452; null, haploid, large-scale survey, synthetic complete medium (SDC), 30 deg PMID:30377286
- CAALFM_C402400CA: null, haploid, large-scale survey, synthetic complete medium (SDC), 30 deg PMID:30377286; null, homozygous diploid, systematic mutation set PMID:14663094
- DRS2: null, heterozygous diploid, large-scale survey PMID:17604452; null, homozygous diploid, classical genetics PMID:36516161; repressible, homozygous diploid, large-scale survey, under repressive conditions PMID:34764269
- CAALFM_C113190WA: null, haploid, large-scale survey, synthetic complete medium (SDC), 30 deg PMID:30377286
- CAALFM_C300150WA: null, haploid, large-scale survey, synthetic complete medium (SDC), 30 deg PMID:30377286
- BUD21: null, haploid, large-scale survey, synthetic complete medium (SDC), 30 deg PMID:30377286
- CAALFM_C307880CA: null, haploid, large-scale survey, synthetic complete medium (SDC), 30 deg PMID:30377286
- CAALFM_C207550WA: repressible, homozygous diploid, large-scale survey, under repressive conditions PMID:34764269; null, haploid, large-scale survey, synthetic complete medium (SDC), 30 deg PMID:30377286
- CAALFM_C206710WA: null, haploid, large-scale survey, synthetic complete medium (SDC), 30 deg PMID:30377286
- CAALFM_C303410CA: null, haploid, large-scale survey, synthetic complete medium (SDC), 30 deg PMID:30377286; repressible, homozygous diploid, large-scale survey, under repressive conditions PMID:34764269; null, heterozygous diploid, large-scale survey PMID:17604452
- CAALFM_C202910WA: null, haploid, large-scale survey, synthetic complete medium (SDC), 30 deg PMID:30377286
- CAALFM_C703650WA: null, haploid, large-scale survey, synthetic complete medium (SDC), 30 deg PMID:30377286; null, heterozygous diploid, large-scale survey PMID:17604452
- CAALFM_CR08050CA: null, haploid, large-scale survey, synthetic complete medium (SDC), 30 deg PMID:30377286
- CAALFM_CR02780WA: null, heterozygous diploid, large-scale survey PMID:17604452; null, homozygous diploid, systematic mutation set PMID:20543849; null, haploid, large-scale survey, synthetic complete medium (SDC), 30 deg PMID:30377286
- ABP1: null, haploid, large-scale survey, synthetic complete medium (SDC), 30 deg PMID:30377286; null, homozygous diploid, systematic mutation set PMID:20543849; null, homozygous diploid, classical genetics PMID:17431925
- CAALFM_C106150WA: null, haploid, large-scale survey, synthetic complete medium (SDC), 30 deg PMID:30377286; null, homozygous diploid, classical genetics PMID:29726301
- GRS1: null, heterozygous diploid, large-scale survey PMID:17604452
- CAALFM_C406770WA: null, haploid, large-scale survey, synthetic complete medium (SDC), 30 deg PMID:30377286; null, homozygous diploid, classical genetics PMID:29727465
- TIM12: null, heterozygous diploid, large-scale survey PMID:17604452
- CAALFM_CR04860CA: null, haploid, large-scale survey, synthetic complete medium (SDC), 30 deg PMID:30377286
- FGR34: null, haploid, large-scale survey, synthetic complete medium (SDC), 30 deg PMID:30377286; null, heterozygous diploid, classical genetics, heterozygous transposon insertion PMID:12773383
- DED1: null, heterozygous diploid, large-scale survey PMID:17604452
- CAALFM_C504290CA: null, haploid, large-scale survey, synthetic complete medium (SDC), 30 deg PMID:30377286
- CAALFM_C504540CA: null, haploid, large-scale survey, synthetic complete medium (SDC), 30 deg PMID:30377286
- CAALFM_C204340CA: null, heterozygous diploid, large-scale survey PMID:17604452; null, haploid, large-scale survey, synthetic complete medium (SDC), 30 deg PMID:30377286
- CAALFM_C201760CA: null, homozygous diploid, classical genetics PMID:20384695; null, haploid, large-scale survey, synthetic complete medium (SDC), 30 deg PMID:30377286
- MET30: null, heterozygous diploid, large-scale survey PMID:17604452
- MET1: null, heterozygous diploid, large-scale survey PMID:17604452; unspecified, unknown ploidy, classical genetics, later papers mention that this strain contains a met1 allele PMID:6754707
- SAM37: repressible, homozygous diploid, large-scale survey, under repressive conditions PMID:34764269; null, homozygous diploid, classical genetics PMID:21299651
- PGA44: repressible, homozygous diploid, large-scale survey, under repressive conditions PMID:34764269; null, haploid, large-scale survey, synthetic complete medium (SDC), 30 deg PMID:30377286; null, homozygous diploid, classical genetics PMID:17873081
- CAALFM_C100370WA: null, haploid, large-scale survey, synthetic complete medium (SDC), 30 deg PMID:30377286
- PEX3: null, haploid, large-scale survey, synthetic complete medium (SDC), 30 deg PMID:30377286
- PRP39: null, heterozygous diploid, large-scale survey PMID:17604452
- ATO9: null, haploid, large-scale survey, synthetic complete medium (SDC), 30 deg PMID:30377286
- CAALFM_C502640WA: null, haploid, large-scale survey, synthetic complete medium (SDC), 30 deg PMID:30377286
- SLC1: null, heterozygous diploid, large-scale survey PMID:17604452
- BUD20: null, heterozygous diploid, classical genetics, heterozygous transposon insertion PMID:12773383; null, haploid, large-scale survey, synthetic complete medium (SDC), 30 deg PMID:30377286
- BGL22: null, haploid, large-scale survey, synthetic complete medium (SDC), 30 deg PMID:30377286; null, heterozygous diploid, large-scale survey PMID:17604452
- CAALFM_C700070CA: null, haploid, large-scale survey, synthetic complete medium (SDC), 30 deg PMID:30377286
- NBP35: null, heterozygous diploid, large-scale survey PMID:17604452
- PHO112: null, homozygous diploid, classical genetics PMID:29216308; null, heterozygous diploid, large-scale survey PMID:17604452; null, haploid, large-scale survey, synthetic complete medium (SDC), 30 deg PMID:30377286; 1 more
- CAALFM_CR00350WA (nicotinamide-nucleotide adenylyltransferase): null, heterozygous diploid, large-scale survey PMID:17604452
- FET31: null, haploid, large-scale survey, synthetic complete medium (SDC), 30 deg PMID:30377286; null, homozygous diploid, systematic mutation set PMID:20543849; null, heterozygous diploid, large-scale survey PMID:17604452
- ECS2: null, haploid, large-scale survey, synthetic complete medium (SDC), 30 deg PMID:30377286
- RON1: null, haploid, large-scale survey, synthetic complete medium (SDC), 30 deg PMID:30377286; null, homozygous diploid, classical genetics PMID:28348062
- AFG3: null, heterozygous diploid, large-scale survey PMID:17604452
- FCA1 (cytosine deaminase): null, heterozygous diploid, large-scale survey PMID:17604452; null, haploid, large-scale survey, synthetic complete medium (SDC), 30 deg PMID:30377286
- EMI1: null, haploid, large-scale survey, synthetic complete medium (SDC), 30 deg PMID:30377286
- PGA26 (Pga26p): null, haploid, large-scale survey, synthetic complete medium (SDC), 30 deg PMID:30377286; null, homozygous diploid, classical genetics PMID:21439008; repressible, homozygous diploid, large-scale survey, under repressive conditions PMID:34764269
- CAALFM_C113820CA: null, haploid, large-scale survey, synthetic complete medium (SDC), 30 deg PMID:30377286; null, homozygous diploid, systematic mutation set PMID:20543849
- BRG1: repressible, homozygous diploid, large-scale survey, under repressive conditions PMID:34764269; null, homozygous diploid, systematic mutation set PMID:20543849; null, haploid, large-scale survey, synthetic complete medium (SDC), 30 deg PMID:30377286
- BPH1: null, haploid, large-scale survey, synthetic complete medium (SDC), 30 deg PMID:30377286; null, homozygous diploid, systematic mutation set PMID:14663094; null, heterozygous diploid, large-scale survey PMID:17604452
- CAALFM_C203140CA: null, heterozygous diploid, large-scale survey PMID:17604452; null, homozygous diploid, systematic mutation set PMID:20543849; null, haploid, large-scale survey, synthetic complete medium (SDC), 30 deg PMID:30377286
- ALG6: null, haploid, large-scale survey, synthetic complete medium (SDC), 30 deg PMID:30377286
- CAALFM_C102720WA: null, homozygous diploid, systematic mutation set PMID:20543849; null, haploid, large-scale survey, synthetic complete medium (SDC), 30 deg PMID:30377286
- CAALFM_C103460CA: null, haploid, large-scale survey, synthetic complete medium (SDC), 30 deg PMID:30377286
- FMO3: null, haploid, large-scale survey, synthetic complete medium (SDC), 30 deg PMID:30377286; null, heterozygous diploid, large-scale survey PMID:17604452
- CAALFM_C201750CA: null, haploid, large-scale survey, synthetic complete medium (SDC), 30 deg PMID:30377286
- CAALFM_C405080CA: null, homozygous diploid, classical genetics PMID:29727465; null, haploid, large-scale survey, synthetic complete medium (SDC), 30 deg PMID:30377286
- MNN24: null, heterozygous diploid, large-scale survey PMID:17604452
- COE2: null, haploid, large-scale survey, synthetic complete medium (SDC), 30 deg PMID:30377286; null, homozygous diploid, classical genetics PMID:31239372
- NFU1: null, heterozygous diploid, large-scale survey PMID:17604452
- CAALFM_C107210CA: null, haploid, large-scale survey, synthetic complete medium (SDC), 30 deg PMID:30377286
- NRG1: null, homozygous diploid, classical genetics PMID:11532938; null, homozygous diploid, classical genetics PMID:11532939; null, homozygous diploid, classical genetics PMID:11737641; 6 more
- CAALFM_CR04730WA (uncharacterized protein): null, homozygous diploid, systematic mutation set PMID:20543849; null, haploid, large-scale survey, synthetic complete medium (SDC), 30 deg PMID:30377286
- TIM21: null, haploid, large-scale survey, synthetic complete medium (SDC), 30 deg PMID:30377286
- CAALFM_C104530CA: null, homozygous diploid, classical genetics PMID:22438810; null, haploid, large-scale survey, synthetic complete medium (SDC), 30 deg PMID:30377286; null, heterozygous diploid, large-scale survey PMID:17604452
- SHA3: null, heterozygous diploid, large-scale survey PMID:17604452; null, haploid, large-scale survey, synthetic complete medium (SDC), 30 deg PMID:30377286; repressible, heterozygous diploid, large-scale survey, one allele is deleted and the other is placed under repressible Tet promoter PMID:14507372
- ARG3: null, haploid, large-scale survey, synthetic complete medium (SDC), 30 deg PMID:30377286; null, heterozygous diploid, large-scale survey PMID:17604452
- CAALFM_C502060WA: null, haploid, large-scale survey, synthetic complete medium (SDC), 30 deg PMID:30377286
- CAALFM_C208530CA: null, heterozygous diploid, large-scale survey PMID:17604452; null, haploid, large-scale survey, synthetic complete medium (SDC), 30 deg PMID:30377286
- SDC1: null, haploid, large-scale survey, synthetic complete medium (SDC), 30 deg PMID:30377286; repressible, homozygous diploid, large-scale survey, under repressive conditions PMID:34764269
- NAP1: null, haploid, large-scale survey, synthetic complete medium (SDC), 30 deg PMID:30377286; null, heterozygous diploid, large-scale survey PMID:17604452; repressible, homozygous diploid, large-scale survey, under repressive conditions PMID:34764269; 1 more
- C2_10330C_A: null, haploid, large-scale survey, synthetic complete medium (SDC), 30 deg PMID:30377286
- CAALFM_CR09060WA: null, haploid, large-scale survey, synthetic complete medium (SDC), 30 deg PMID:30377286
- TIM17: null, heterozygous diploid, large-scale survey PMID:17604452
- DOT6: null, haploid, large-scale survey, synthetic complete medium (SDC), 30 deg PMID:30377286; repressible, homozygous diploid, large-scale survey, under repressive conditions PMID:34764269
- CAALFM_C301150CA: null, heterozygous diploid, large-scale survey PMID:17604452; null, haploid, large-scale survey, synthetic complete medium (SDC), 30 deg PMID:30377286
- ATG4: repressible, homozygous diploid, large-scale survey, under repressive conditions PMID:34764269; null, haploid, large-scale survey, synthetic complete medium (SDC), 30 deg PMID:30377286; null, heterozygous diploid, large-scale survey PMID:17604452
- CAALFM_C700060CA: null, heterozygous diploid, large-scale survey PMID:17604452; null, haploid, large-scale survey, synthetic complete medium (SDC), 30 deg PMID:30377286
- SUB2: null, heterozygous diploid, large-scale survey PMID:17604452
- CAALFM_C104030WA: null, heterozygous diploid, large-scale survey PMID:17604452
- PHHB: null, haploid, large-scale survey, synthetic complete medium (SDC), 30 deg PMID:30377286; null, heterozygous diploid, classical genetics, heterozygous transposon insertion PMID:12773383
- CAALFM_C303980CA: null, haploid, large-scale survey, synthetic complete medium (SDC), 30 deg PMID:30377286
- MTG2: null, homozygous diploid, systematic mutation set PMID:20543849; null, heterozygous diploid, large-scale survey PMID:17604452
- BNR1: null, heterozygous diploid, classical genetics PMID:16215178; null, haploid, large-scale survey, synthetic complete medium (SDC), 30 deg PMID:30377286; null, heterozygous diploid, classical genetics PMID:15914538; 2 more
- CAALFM_C406230CA (apyrase): null, haploid, large-scale survey, synthetic complete medium (SDC), 30 deg PMID:30377286; null, heterozygous diploid, large-scale survey PMID:17604452
- VPS15 (ubiquitin-binding serine/threonine protein kinase): null, homozygous diploid, classical genetics PMID:24363364; repressible, homozygous diploid, large-scale survey, under repressive conditions PMID:34764269; null, haploid, large-scale survey, synthetic complete medium (SDC), 30 deg PMID:30377286; 1 more
- CAALFM_C306350WA: null, heterozygous diploid, large-scale survey PMID:17604452
- YDJ1: repressible, homozygous diploid, large-scale survey, under repressive conditions PMID:34764269; null, heterozygous diploid, large-scale survey PMID:17604452; null, homozygous diploid, classical genetics PMID:29082232
- RBE1 (sterol-binding protein): null, haploid, large-scale survey, synthetic complete medium (SDC), 30 deg PMID:30377286; null, homozygous diploid, systematic mutation set PMID:20543849
- CAALFM_C601560WA: null, haploid, large-scale survey, synthetic complete medium (SDC), 30 deg PMID:30377286
- CAALFM_C302410CA (ubiquitin-protein ligase): null, haploid, large-scale survey, synthetic complete medium (SDC), 30 deg PMID:30377286
- CAALFM_C204750WA: null, homozygous diploid, systematic mutation set PMID:20543849; null, haploid, large-scale survey, synthetic complete medium (SDC), 30 deg PMID:30377286
- IRE1: null, homozygous diploid, systematic mutation set PMID:20543849; null, heterozygous diploid, large-scale survey PMID:17604452; null, homozygous diploid, classical genetics PMID:20140194; 1 more
- FAA4: null, homozygous diploid, classical genetics PMID:21414038; null, haploid, large-scale survey, synthetic complete medium (SDC), 30 deg PMID:30377286; null, heterozygous diploid, large-scale survey PMID:17604452
- CAALFM_C209040WA: repressible, homozygous diploid, large-scale survey, under repressive conditions PMID:34764269; null, haploid, large-scale survey, synthetic complete medium (SDC), 30 deg PMID:30377286
- PRP18: null, heterozygous diploid, large-scale survey PMID:17604452
- RAD7: null, heterozygous diploid, large-scale survey PMID:17604452; null, haploid, large-scale survey, synthetic complete medium (SDC), 30 deg PMID:30377286
- CBP1 (Cbp1p): null, haploid, large-scale survey, synthetic complete medium (SDC), 30 deg PMID:30377286
- CAALFM_C101160CA: null, heterozygous diploid, large-scale survey PMID:17604452
- CYM1: null, haploid, large-scale survey, synthetic complete medium (SDC), 30 deg PMID:30377286; null, heterozygous diploid, large-scale survey PMID:17604452; null, homozygous diploid, systematic mutation set PMID:14663094; 1 more
- GLT1: null, haploid, large-scale survey, synthetic complete medium (SDC), 30 deg PMID:30377286
- AFG1: null, heterozygous diploid, large-scale survey; null, homozygous diploid, systematic mutation set PMID:14663094; null, haploid, large-scale survey, synthetic complete medium (SDC), 30 deg PMID:30377286
- CAALFM_CR01080WA: null, heterozygous diploid, large-scale survey PMID:17604452
- ARG2: null, heterozygous diploid, large-scale survey PMID:17604452; null, haploid, large-scale survey, synthetic complete medium (SDC), 30 deg PMID:30377286
- KSR1: null, homozygous diploid, classical genetics PMID:16431155; null, heterozygous diploid, large-scale survey PMID:17604452
- CAALFM_C114060WA: null, homozygous diploid, systematic mutation set PMID:20543849; null, haploid, large-scale survey, synthetic complete medium (SDC), 30 deg PMID:30377286
- PTC5: null, haploid, large-scale survey, synthetic complete medium (SDC), 30 deg PMID:30377286; null, heterozygous diploid, large-scale survey PMID:17604452; null, homozygous diploid, systematic mutation set PMID:20543849; 1 more
- CBK1: null, heterozygous diploid, classical genetics, heterozygous deletion PMID:12773383; null, homozygous diploid, classical genetics PMID:20140194; null, homozygous diploid, classical genetics, URA3-blaster technique PMID:18843050; 5 more
